Organism: Drosophila melanogaster
Source: Gene Ontology annotations
Aspect: biological process
Evidence codes: IGI genetic interaction; IMP mutant phenotype

Genes annotated directly (4):
- rdo (reduced ocelli): involved in, IMP PMID:18820435
- toy (twin of eyeless): involved in, IGI with oc PMID:20580700; IMP PMID:20580700
- noc (no ocelli): involved in, IMP PMID:8289824
- oc (ocelliless): involved in, IGI with toy PMID:20580700

GO term: ocellus development
The process whose specific outcome is the progression of the ocellus over time, from its formation to the mature structure. The ocellus is a simple visual organ of insects.
Identifier: GO:0008056
Parent terms: is a sensory organ development; part of eye-antennal disc development
Child terms with annotated genes: ocellus morphogenesis (1)
